microRNA set: histone H2A deubiquitinase activity (GO:0140950)
Species: Mus musculus
Database: miEAA, GO Annotations indirect mature

microRNAs (7):
mmu-miR-3110-5p mmu-miR-216a-5p mmu-miR-425-5p mmu-miR-26a-5p mmu-miR-5125 mmu-miR-3473c mmu-miR-136-5p
